piRNA processing
Rattus norvegicus, Gene Ontology annotations

A process leading to the generation of a functional piRNA. piRNAs (Piwi-associated RNAs) are a class of 24- to 30-nucleotide RNAs derived from repeat or complex DNA sequence elements and processed by a Dicer-independent mechanism.

Identifier: GO:0034587
Synonyms: piRNA biogenesis; PIWI-associated RNA biogenesis; PIWI-associated RNA processing
Parent terms: is a regulatory ncRNA processing
Child terms with annotated genes: secondary piRNA processing (5); primary piRNA processing (2)
Aspect: biological process
Evidence codes: IBA biological aspect of ancestor; IEA electronic annotation; ISO sequence orthology; ISS sequence or structural similarity

Genes annotated directly (13):
- Ddx4 (DEAD-box helicase 4): involved in, ISS; ISO
- Exd1 (exonuclease 3'-5' domain containing 1): involved in, IBA; IEA; ISO
- Fbxo24 (F-box protein 24): acts upstream of or within, ISO
- Fkbp6 (FKBP prolyl isomerase family member 6): involved in, ISS; IBA; ISO
- Henmt1 (HEN methyltransferase 1): involved in, ISS; IBA; ISO
- Piwil1 (piwi-like RNA-mediated gene silencing 1): involved in, IBA
- Piwil2 (piwi-like RNA-mediated gene silencing 2): involved in, IBA; ISO
- Piwil4 (piwi-like RNA-mediated gene silencing 4): involved in, IBA; ISO
- Pld6 (phospholipase D family, member 6): involved in, IBA; ISO
- Tdrd6 (tudor domain containing 6): involved in, IBA
- Tdrd7 (tudor domain containing 7): involved in, IBA
- Tdrd9 (tudor domain containing 9): involved in, ISS; IEA; ISO
- Tdrkh (tudor and KH domain containing): involved in, IEA; ISO

Genes annotated directly: involved in, ISO (6):
Mael, Mov10l1, Gpat2, Pnldc1, Tdrd1, Tdrd12

Shown not to apply (1):
- Tex15 (testis expressed 15, meiosis and synapsis associated): involved in, ISO

Further genes annotated to more specific terms (1):
Gtsf1
